Organism: Bos taurus
Source: Gene Ontology annotations
Aspect: molecular function
Evidence codes: IEA electronic annotation; IPI physical interaction

Genes annotated directly (3):
- ADRB1 (adrenoceptor beta 1): enables, IEA
- APLP1 (amyloid beta precursor like protein 1): enables, IEA
- GRK2 (G protein-coupled receptor kinase 2): enables, IPI with UniProtKB:P08913 PMID:15653687

GO term: alpha-2A adrenergic receptor binding
Binding to an alpha-2A adrenergic receptor.
Identifier: GO:0031694
Parent terms: is a adrenergic receptor binding
